Organism: Homo sapiens
Source: Gene Ontology annotations
Aspect: molecular function
Evidence codes: IBA biological aspect of ancestor; IDA direct assay; IEA electronic annotation; IMP mutant phenotype; TAS traceable author statement

Genes annotated directly (10):
- A4GNT (alpha-1,4-N-acetylglucosaminyltransferase): enables, IDA PMID:10430883; TAS PMID:10430883; TAS; IBA; 1 more
- B3GNT7 (UDP-GlcNAc:betaGal beta-1,3-N-acetylglucosaminyltransferase 7): enables, IDA PMID:17690104
- EXT2 (exostosin glycosyltransferase 2): contributes to, IDA PMID:12907669 | enables, IEA
- HEXA (hexosaminidase subunit alpha): enables, IDA PMID:25645918; IEA
- HEXB (hexosaminidase subunit beta): enables, IDA PMID:25645918; IEA
- LARGE1 (LARGE xylosyl- and glucuronyltransferase 1): enables, TAS PMID:9892679
- MGAT1 (alpha-1,3-mannosyl-glycoprotein 2-beta-N-acetylglucosaminyltransferase): enables, TAS; IEA
- OGT (O-linked N-acetylglucosamine (GlcNAc) transferase): enables, TAS PMID:9083068
- POMGNT1 (protein O-linked mannose N-acetylglucosaminyltransferase 1 (beta 1,2-)): enables, IMP PMID:26908613; IMP PMID:27391550; IDA PMID:27493216; IEA
- POMGNT2 (protein O-linked mannose N-acetylglucosaminyltransferase 2 (beta 1,4-)): enables, IDA PMID:23929950; IEA

Genes annotated directly: enables, IBA (7):
- EXT1 (exostosin glycosyltransferase 1)
- GCNT7 (glucosaminyl (N-acetyl) transferase family member 7)
- GCNT3 (glucosaminyl (N-acetyl) transferase 3, mucin type)
- GCNT4 (glucosaminyl (N-acetyl) transferase 4)
- B3GLCT (beta 3-glucosyltransferase)
- MGAT4D (MGAT4 family member D)
- GCNT2 (glucosaminyl (N-acetyl) transferase 2 (I blood group))

Genes annotated directly: enables, IEA (5):
B3GNT6 B3GNT4 B3GNT3 MGAT5 EXTL3

Genes annotated directly: enables, IBA; IEA (4):
- MGAT4B (alpha-1,3-mannosyl-glycoprotein 4-beta-N-acetylglucosaminyltransferase B)
- EXTL1 (exostosin like glycosyltransferase 1)
- MGAT4A (alpha-1,3-mannosyl-glycoprotein 4-beta-N-acetylglucosaminyltransferase A)
- MGAT4C (MGAT4 family member C)

Further genes annotated to more specific terms (18):
- ALG13 (ALG13 UDP-N-acetylglucosaminyltransferase subunit)
- B3GNT2 (UDP-GlcNAc:betaGal beta-1,3-N-acetylglucosaminyltransferase 2)
- B3GNT5 (UDP-GlcNAc:betaGal beta-1,3-N-acetylglucosaminyltransferase 5)
- B3GNT8 (UDP-GlcNAc:betaGal beta-1,3-N-acetylglucosaminyltransferase 8)
- B4GAT1 (beta-1,4-glucuronyltransferase 1)
- EOGT (EGF domain specific O-linked N-acetylglucosamine transferase)
- EXTL2 (exostosin like glycosyltransferase 2)
- GCNT1 (glucosaminyl (N-acetyl) transferase 1)
- LFNG (LFNG O-fucosylpeptide 3-beta-N-acetylglucosaminyltransferase)
- MFNG (MFNG O-fucosylpeptide 3-beta-N-acetylglucosaminyltransferase)
- MGAT2 (alpha-1,6-mannosyl-glycoprotein 2-beta-N-acetylglucosaminyltransferase)
- MGAT3 (beta-1,4-mannosyl-glycoprotein 4-beta-N-acetylglucosaminyltransferase)
- MGAT5B (alpha-1,6-mannosylglycoprotein 6-beta-N-acetylglucosaminyltransferase B)
- PIGA (phosphatidylinositol glycan anchor biosynthesis class A)
- PIGP (phosphatidylinositol glycan anchor biosynthesis class P)
- PIGQ (phosphatidylinositol glycan anchor biosynthesis class Q)
- PIGY (phosphatidylinositol glycan anchor biosynthesis class Y)
- RFNG (RFNG O-fucosylpeptide 3-beta-N-acetylglucosaminyltransferase)

GO term: acetylglucosaminyltransferase activity
Catalysis of the transfer of an N-acetylglucosaminyl residue from UDP-N-acetyl-glucosamine to a sugar.
Identifier: GO:0008375
Synonyms: GlcNAc transferase activity
Parent terms: is a UDP-glycosyltransferase activity; is a hexosyltransferase activity
Child terms with annotated genes: glucuronyl-galactosyl-proteoglycan 4-alpha-N-acetylglucosaminyltransferase activity (2); alpha-1,3-mannosylglycoprotein 2-beta-N-acetylglucosaminyltransferase activity (1); beta-1,3-galactosyl-O-glycosyl-glycoprotein beta-1,6-N-acetylglucosaminyltransferase activity (3); beta-1,4-mannosylglycoprotein 4-beta-N-acetylglucosaminyltransferase activity (1); N-acetylglucosaminyldiphosphodolichol N-acetylglucosaminyltransferase activity (1); N-acetyllactosaminide beta-1,6-N-acetylglucosaminyltransferase activity (3); alpha-1,3-mannosylglycoprotein 4-beta-N-acetylglucosaminyltransferase activity (3); alpha-1,6-mannosylglycoprotein 2-beta-N-acetylglucosaminyltransferase activity (1); N-acetyllactosaminide beta-1,3-N-acetylglucosaminyltransferase activity (6); phosphatidylinositol N-acetylglucosaminyltransferase activity (4); alpha-1,6-mannosylglycoprotein 6-beta-N-acetylglucosaminyltransferase activity (2); O-fucosylpeptide 3-beta-N-acetylglucosaminyltransferase activity (3); heparan sulfate N-acetylglucosaminyltransferase activity (2); beta-1,3-galactosyl-O-glycosyl-glycoprotein beta-1,3-N-acetylglucosaminyltransferase activity (3); acetylgalactosaminyl-O-glycosyl-glycoprotein beta-1,3-N-acetylglucosaminyltransferase activity (1); acetylgalactosaminyl-O-glycosyl-glycoprotein beta-1,6-N-acetylglucosaminyltransferase activity (1); lactosylceramide 1,3-N-acetyl-beta-D-glucosaminyltransferase activity (1); glucuronosyl-N-acetylglucosaminyl-proteoglycan 4-alpha-N-acetylglucosaminyltransferase activity (3); protein O-acetylglucosaminyltransferase activity (3)
